GO term: transmembrane receptor protein serine/threonine kinase activity
Species: Drosophila melanogaster
Database: Gene Ontology annotations
Description: Combining with a signal and transmitting the signal from one side of the membrane to the other to initiate a change in cell activity by catalysis of the reaction: ATP protein serine = ADP + protein serine phosphate, and ATP + protein threonine = ADP + protein threonine phosphate.
Identifier: GO:0004675
Parent terms: is a protein serine/threonine kinase activity; is a transmembrane receptor protein kinase activity
Child terms with annotated genes: transforming growth factor beta receptor activity (2); activin receptor activity (4); BMP receptor activity (4)
Aspect: molecular function
Evidence codes: EXP inferred from experiment; IDA direct assay; IEA electronic annotation; IMP mutant phenotype

Genes annotated directly (5):
- babo (baboon): enables, EXP PMID:10320478; IEA
- put (punt): enables, IEA
- sax (saxophone): enables, IDA (has input Mad) PMID:18588885; IEA
- tkv (thickveins): enables, IDA (has input Mad) PMID:18588885; IMP (has input Mad; part of BMP signaling pathway) PMID:9693372; IEA
- wit (wishful thinking): enables, IEA
